Organism: Homo sapiens
Source: DSigDB
Evidence: kinase inhibitor profiling, Roche panel

Targets (1):
- BTK (Bruton tyrosine kinase): Ki 3.16228 nM

Compound: Kinome_3671
